# regulation of metal ion transport

Organism: Sus scrofa
Source: Gene Ontology annotations
Aspect: biological process
Evidence codes: IEA electronic annotation

Any process that modulates the frequency, rate, or extent of metal ion transport. Metal ion transport is the directed movement of metal ions, any metal ion with an electric charge, into, out of or within a cell, or between cells, by means of some agent such as a transporter or pore.

Genes annotated directly: involved in, IEA (5):
AKAP6, CACNA1D, NOS1, P2RX4, PRKCE

Further genes annotated to more specific terms (136):
A0A5G2QQF7 ADRA2A AFG3L2 AMIGO1 ANK2 APLNR ATP1A1 ATP1B1 ATP1B2 ATP2B1 BPIFA1 CACNA2D1 CACNG1 CACNG6 CAPN3 CASQ1 CASQ2 CASR CAV3 CBARP CCL2 CCL3L1 CCR1 CD19 CD84
CDK5RAP1 CEMIP CLIC2 COMMD1 CRACR2A CTNNB1 CXCL11 CXCL12 DIAPH1 DPP10 DPP6 DRD1 EFHB EGF EPO EPPIN F2 F2R F2RL3 FKBP1A FKBP1B FXYD1 FXYD3 FYN GCG
GNB2 GPER1 GRAMD2A GRIN3B GRM6 HAMP HFE HOMER2 HOMER3 HRC ISCU JPH4 KCNAB1 KCNAB3 KCNE1 KCNE2 KCNE5 KCNG3 KCNG4 KCNH2 KCNIP1 KCNIP3 KCNK16 KCNQ1 KCNS1
KCNS2 KIF5B LOC100158069 LOC100627175 MCUB MS4A1 MYLK NEDD4 NEDD4L NKAIN1 NKAIN2 NKAIN3 NKAIN4 NPPA NPSR1 ORAI1 OSR1 P2RX7 PACSIN3 PCSK9 PDGFB PDGFRB PER1 PKD2 PLA2G1B
PLCG1 PLN PLPP4 PML PRSS8 PSEN2 PTK2B PTPN3 RANGRF RHOA RYR2 SARAF SCN1B SCN2B SCN3B SELENON SLC31A2 SLC8B1 SNCA SPG7 SRI STIM2 TMX1 TRDN TREM2
TRPC1 TRPC3 TRPV4 UBASH3B UCP2 WFS1 WNK1 WNK2 WNK3 WNK4 YWHAH

Identifier: GO:0010959
Parent terms: is a regulation of monoatomic ion transport
Regulates: regulates metal ion transport
Child terms with annotated genes: regulation of sodium ion transport (31); regulation of iron ion transport (3); regulation of potassium ion transport (32); regulation of calcium ion transport (86); regulation of copper ion transmembrane transport (1)
